Organism: Homo sapiens
Source: Harmonizome dataset HMDB Metabolites of Enzymes
Set type: metabolite
Association: protein-metabolite associations by manual literature curation
Measurement: association by literature curation

Genes (34):
MOGAT3, SLC27A1, LIPG, PNPLA4, PNLIPRP2, CEL, CPT1B, PNLIPRP1, CD36, PNPLA3, DGAT1, MOGAT2, LIPC, CETP, MTTP, APOC3, P4HB, MOGAT1, APOE, PNLIP, LIPE, CPT2, APOA4, CES1, LIPA,
APOA1, DGAT2, APOA5, LPL, APOB, MGLL, PLB1, CPT1A, LIPF

Gene list: TG(22:5(7Z,10Z,13Z,16Z,19Z)/18:1(11Z)/22:5(7Z,10Z,13Z,16Z,19Z))
Link: http://www.hmdb.ca/metabolites/HMDB55831
